GO term: glycerol-3-phosphate metabolic process
Species: Candida albicans SC5314
Database: Gene Ontology annotations
Description: The chemical reactions and pathways involving glycerol-3-phosphate, a phosphoric monoester of glycerol.
Identifier: GO:0006072
Synonyms: glycerol-3-phosphate metabolism
Parent terms: is a alditol phosphate metabolic process
Child terms with annotated genes: glycerol-3-phosphate biosynthetic process (1); glycerol-3-phosphate catabolic process (2)
Aspect: biological process
Evidence codes: IBA biological aspect of ancestor; IEA electronic annotation

Genes annotated directly (4):
- GPD1 (glycerol-3-phosphate dehydrogenase (NAD(+))): acts upstream of or within, IEA | involved in, IBA
- GPD2 (Gpd2p): acts upstream of or within, IEA | involved in, IBA
- GUT2 (glycerol-3-phosphate dehydrogenase): acts upstream of or within, IEA | involved in, IBA
- GUT1 (glycerol kinase): acts upstream of or within, IEA
